Organism: Mus musculus
Source: miEAA, GO Annotations indirect mature

microRNAs (102):
mmu-miR-466p-3p, mmu-miR-5135, mmu-miR-376c-3p, mmu-miR-467h, mmu-let-7e-5p, mmu-miR-669m-5p, mmu-miR-1943-5p, mmu-miR-145a-5p, mmu-miR-206-3p, mmu-miR-138-5p, mmu-miR-23a-3p, mmu-miR-335-3p, mmu-let-7d-5p, mmu-miR-130b-3p, mmu-miR-29b-2-5p, mmu-miR-27a-3p, mmu-miR-202-3p, mmu-miR-141-3p, mmu-miR-466l-5p, mmu-miR-181b-5p, mmu-miR-340-5p, mmu-miR-466k, mmu-miR-467e-5p, mmu-miR-677-5p, mmu-let-7f-5p,
mmu-miR-466b-3p, mmu-miR-338-5p, mmu-miR-15a-5p, mmu-miR-222-3p, mmu-miR-540-3p, mmu-miR-292a-5p, mmu-miR-297a-5p, mmu-miR-1a-3p, mmu-miR-155-5p, mmu-miR-694, mmu-miR-185-5p, mmu-miR-7b-5p, mmu-miR-98-5p, mmu-miR-3473c, mmu-miR-1961, mmu-miR-881-3p, mmu-miR-339-5p, mmu-miR-1894-5p, mmu-miR-374b-5p, mmu-miR-200a-3p, mmu-miR-27b-3p, mmu-miR-1192, mmu-miR-124-3p, mmu-miR-301b-3p, mmu-miR-741-3p,
mmu-miR-466d-5p, mmu-miR-466c-3p, mmu-let-7i-5p, mmu-miR-466i-5p, mmu-miR-3473a, mmu-miR-3072-3p, mmu-miR-466n-5p, mmu-miR-290a-5p, mmu-miR-149-5p, mmu-let-7b-5p, mmu-miR-5101, mmu-miR-541-5p, mmu-miR-29b-3p, mmu-miR-466l-3p, mmu-miR-466h-5p, mmu-miR-324-3p, mmu-miR-495-3p, mmu-miR-2136, mmu-let-7c-5p, mmu-miR-24-3p, mmu-miR-17-5p, mmu-miR-23b-3p, mmu-miR-466m-5p, mmu-miR-374c-5p, mmu-miR-466f-5p,
mmu-miR-344e-3p, mmu-let-7g-5p, mmu-miR-136-5p, mmu-miR-139-5p, mmu-miR-23b-5p, mmu-miR-410-3p, mmu-miR-706, mmu-miR-574-3p, mmu-miR-1199-5p, mmu-miR-425-5p, mmu-miR-467b-5p, mmu-miR-140-5p, mmu-miR-466j, mmu-miR-466f, mmu-miR-10a-5p, mmu-miR-199a-5p, mmu-miR-511-3p, mmu-miR-10b-5p, mmu-miR-362-5p, mmu-miR-882, mmu-miR-344d-3p, mmu-miR-19b-3p, mmu-let-7a-5p, mmu-miR-190a-5p, mmu-miR-31-5p,
mmu-miR-181a-5p, mmu-miR-369-3p

microRNA set: cell-cell junction organization (GO:0045216)
